GOMF_STRUCTURAL_CONSTITUENT_OF_SYNAPSE
Homo sapiens, MSigDB 2026.2.Hs, GO molecular function

structural constituent of synapse

Exact source: GO:0098918

Members (33):
- ACTB (actin beta)
- ACTBL2 (actin beta like 2)
- ACTG1 (actin gamma 1)
- ACTL8 (actin like 8)
- ACTN1 (actinin alpha 1)
- ACTN2 (actinin alpha 2)
- BSN (bassoon presynaptic cytomatrix protein)
- DBNL (drebrin like)
- DLG1 (discs large MAGUK scaffold protein 1)
- DLG2 (discs large MAGUK scaffold protein 2)
- DLG3 (discs large MAGUK scaffold protein 3)
- DLG4 (discs large MAGUK scaffold protein 4)
- ERC1 (ELKS/RAB6-interacting/CAST family member 1)
- ERC2 (ELKS/RAB6-interacting/CAST family member 2)
- GIT1 (GIT ArfGAP 1)
- INA (internexin neuronal intermediate filament protein alpha)
- NEFH (neurofilament heavy chain)
- NEFL (neurofilament light chain)
- PCLO (piccolo presynaptic cytomatrix protein)
- PLS3 (plastin 3)
- POTEE (POTE ankyrin domain family member E)
- POTEF (POTE ankyrin domain family member F)
- POTEI (POTE ankyrin domain family member I)
- POTEJ (POTE ankyrin domain family member J)
- POTEKP (POTE ankyrin domain family member K, pseudogene)
- PPFIA2 (PPFI scaffold protein A2)
- RAPSN (receptor associated protein of the synapse)
- RIMS1 (regulating synaptic membrane exocytosis 1)
- RIMS2 (regulating synaptic membrane exocytosis 2)
- RIMS3 (regulating synaptic membrane exocytosis 3)
- SHANK1 (SH3 and multiple ankyrin repeat domains 1)
- SPTBN2 (spectrin beta, non-erythrocytic 2)
- TANC2 (tetratricopeptide repeat, ankyrin repeat and coiled-coil containing 2)
